Organism: Mus musculus
Source: Gene Ontology annotations
Aspect: cellular component
Evidence codes: IBA biological aspect of ancestor; IEA electronic annotation; ISO sequence orthology

Genes annotated directly (3):
- Tti2 (TELO2 interacting protein 2): part of, IEA; IBA; ISO; ISO PMID:24657168
- Tti1 (TELO2 interacting protein 1): part of, IEA; ISO; ISO PMID:24657168
- Telo2 (telomere maintenance 2): part of, IEA; ISO

GO term: TTT Hsp90 cochaperone complex
A Hsp90 cochaperone complex acting as an adapter between Hps90 and its substrates, members of the PIKK kinase family.
Identifier: GO:0110078
Synonyms: Tel2-Tti1-Tti2; TELO2-TTI1-TTI2; Triple T complex; TTT complex
Parent terms: is a protein-containing complex
